Phenotype: lysosomal protein accumulation
Species: Mus musculus
Database: Mouse Genome Informatics, Mammalian Phenotype annotations of single-gene genotypes
Description: buildup of protein in the lysosome
Identifier: MP:0005059
Parent terms: is a abnormal lysosome physiology

Genes whose perturbation gives this phenotype (16):
- C9orf72 (C9orf72, member of C9orf72-SMCR8 complex): C9orf72<em5Lutzy>/C9orf72<em5Lutzy>
- Galns (galactosamine (N-acetyl)-6-sulfatase): Galns<tm2(GALNS)Toma>/Galns<tm2(GALNS)Toma> PMID:16219627; Galns<tm3Toma>/Galns<tm3Toma> PMID:17498992; Galns<tm2(GALNS)Toma>/Galns<tm2(GALNS)Toma> PMID:17498992
- M6pr (mannose-6-phosphate receptor, cation dependent): M6pr<tm1Hlk>/M6pr<tm1Hlk> PMID:8262065
- Washc4 (WASH complex subunit 4): Washc4<em1Ssod>/Washc4<em1Ssod> PMID:33749590
- Gnptab (N-acetylglucosamine-1-phosphate transferase, alpha and beta subunits): Gnptab<nym>/Gnptab<nym> PMID:25107912
- Idua (iduronidase, alpha-L): Idua<tm1Clk>/Idua<tm1Clk> PMID:9097952
- Lgmn (legumain): Lgmn<tm1Cptr>/Lgmn<tm1Cptr> PMID:21292981
- Clcn7 (chloride channel, voltage-sensitive 7): Clcn7<tm1.1Lex>/Clcn7<tm1.1Lex> PMID:20448277
- Ctsd (cathepsin D): Ctsd<tm1Cptr>/Ctsd<tm1Cptr> PMID:10995834
- Sc5d (sterol-C5-desaturase): Sc5d<tm1Fdp>/Sc5d<tm1Fdp> PMID:12812989
- Bloc1s5 (biogenesis of lysosomal organelles complex-1, subunit 5, muted): Bloc1s5<mu>/Bloc1s5<mu> PMID:1912584
- Ids (iduronate 2-sulfatase): Ids<tm1Muen>/Y PMID:12572850
- Arsg (arylsulfatase G): Arsg<tm1Tdi>/Arsg<tm1Tdi> PMID:22689975
- Clcn6 (chloride channel, voltage-sensitive 6): Clcn6<tm1Tjj>/Clcn6<tm1Tjj> PMID:16950870
- Lyst (lysosomal trafficking regulator): Lyst<bg>/Lyst<bg> PMID:408
- Atp13a2 (ATPase type 13A2): Atp13a2<tm1.2Wtd>/Atp13a2<tm1.2Wtd> PMID:25855184
